microRNA set: CLK2
Species: Homo sapiens
Database: miEAA, NPInter mature

microRNAs (35):
- hsa-miR-1251-5p
- hsa-miR-144-3p
- hsa-miR-146a-3p
- hsa-miR-146b-5p
- hsa-miR-154-3p
- hsa-miR-184
- hsa-miR-199a-5p
- hsa-miR-199b-5p
- hsa-miR-212-5p
- hsa-miR-216a-3p
- hsa-miR-217-5p
- hsa-miR-218-1-3p
- hsa-miR-22-3p
- hsa-miR-28-3p
- hsa-miR-296-3p
- hsa-miR-3064-3p
- hsa-miR-3139
- hsa-miR-326
- hsa-miR-330-3p
- hsa-miR-365a-3p
- hsa-miR-365b-3p
- hsa-miR-3681-3p
- hsa-miR-376a-3p
- hsa-miR-376b-3p
- hsa-miR-409-5p
- hsa-miR-485-3p
- hsa-miR-487a-3p
- hsa-miR-539-3p
- hsa-miR-613
- hsa-miR-6504-3p
- hsa-miR-665
- hsa-miR-6835-3p
- hsa-miR-708-3p
- hsa-miR-7153-5p
- hsa-miR-760
